TMEM8A
Homo sapiens, miEAA, miRTarBase mature

microRNAs (5):
hsa-miR-98-5p, hsa-miR-335-5p, hsa-miR-940, hsa-miR-18b-5p, hsa-miR-504-5p
